# Anomalous origin of left coronary artery from the pulmonary artery

Organism: Homo sapiens
Source: Human Phenotype Ontology gene annotations

Left main coronary artery begins (branches off from) the pulmonary artery rather than as normal from the root of the aorta, above the left cusp of the aortic valve.

Genes with this phenotype in their diseases (1):
- NADSYN1 (NAD synthetase 1): vertebral, cardiac, renal, and limb defects syndrome 3 (OMIM:618845, 1/3)

Identifier: HP:0011638
Synonyms: ALCAPA; Anomalous left coronary artery from the pulmonary artery; Bland-Garland-White syndrome
Parent terms: is a Anomalous origin of coronary artery from the pulmonary artery
